Organism: Gallus gallus
Source: Gene Ontology annotations
Aspect: biological process
Evidence codes: IEA electronic annotation; ISS sequence or structural similarity

Genes annotated directly (1):
- PGP (phosphoglycolate phosphatase): involved in, IEA; ISS

Genes annotated directly: involved in, IEA (4):
A0A8V0XPS2 ADAL ADK SUCLG1

GO term: toxic metabolite repair
A cellular process that, through single- or multi-step enzymatic reactions, repairs toxic endogenous compounds, formed as by-products of primary metabolism, by converting them into useful metabolites.
Identifier: GO:0110052
Parent terms: is a metabolite repair; is a cellular detoxification
